GO term: allyl-alcohol dehydrogenase activity
Species: Canis lupus familiaris
Database: Gene Ontology annotations
Description: Catalysis of the reaction: allyl alcohol + NADP+ = acrolein + H+ + NADPH.
Identifier: GO:0047655
Parent terms: is a oxidoreductase activity, acting on the CH-OH group of donors, NAD or NADP as acceptor
Aspect: molecular function
Evidence codes: IEA electronic annotation

Genes annotated directly (2):
- A0A8I3RZB1: enables, IEA
- AKR1B1 (aldo-keto reductase family 1 member B): enables, IEA
